Organism: Mus musculus
Source: Gene Ontology annotations
Aspect: molecular function
Evidence codes: EXP inferred from experiment; IBA biological aspect of ancestor; IDA direct assay; IEA electronic annotation; IMP mutant phenotype; ISO sequence orthology; ISS sequence or structural similarity

Genes annotated directly (2):
- Sphk2: enables, IDA PMID:10751414; IMP (occurs in metanephros) PMID:16093248; EXP PMID:16118219; IMP PMID:17346996; 5 more
- Sphk1: enables, EXP PMID:17346996; IDA PMID:21084291; IDA PMID:25417698; EXP PMID:29662056; 7 more

GO term: sphingosine kinase activity
Catalysis of the reaction: a sphingoid base + ATP = a sphingoid 1-phosphate + ADP + H+.
Identifier: GO:0008481
Parent terms: is a lipid kinase activity; is a phosphotransferase activity, alcohol group as acceptor
